anterior outer longitudinal muscle left
Caenorhabditis elegans, WormBase anatomy annotations

Anterior outer longitudinal male muscle

Identifier: WBbt:0003792
Parent terms: is a outer logitudinal muscle

Genes expressed here (1):
- unc-45 (UNC-45/Cro1/She4 central domain-containing protein): WBPaper00003891
